# peptide catabolic process

Organism: Gallus gallus
Source: Gene Ontology annotations
Aspect: biological process
Evidence codes: IBA biological aspect of ancestor; IEA electronic annotation

The chemical reactions and pathways resulting in the breakdown of peptides, compounds of 2 or more (but usually less than 100) amino acids where the alpha carboxyl group of one is bound to the alpha amino group of another.

Genes annotated directly (4):
- ADAMTS13 (ADAM metallopeptidase with thrombospondin type 1 motif 13): involved in, IEA
- IDE (insulin degrading enzyme): involved in, IBA; IEA
- TPP1 (tripeptidyl peptidase 1): involved in, IEA
- LTA4H (leukotriene A4 hydrolase): involved in, IBA; IEA

Genes annotated directly: involved in, IBA (6):
ANPEP, ENPEP, ERAP1, LVRN, NPEPPS, TRHDE

Further genes annotated to more specific terms (3):
- ECE1 (endothelin converting enzyme 1)
- CTSH (cathepsin H)
- ACE (angiotensin I converting enzyme)

Identifier: GO:0043171
Synonyms: peptide breakdown; peptide catabolism; peptide degradation
Parent terms: is a peptide metabolic process; is a catabolic process
Child terms with annotated genes: neuropeptide catabolic process (3)
